Organism: Rattus norvegicus
Source: NCI-Nature Pathway Interaction Database, Enrichment Map gene sets
Note: members projected from human orthologs

Genes (18):
Arnt, Cdkn2a, Cops5, Cul2, Egln1, Egln2, Egln3, Eloc, Hif1a, Hif1an, Hif3a, Hsp90aa1, Naa10, Os9, Rack1, Rbx1, Tp53, Vhl

Pathway: Hypoxic and oxygen homeostasis regulation of HIF-1-alpha
